Organism: Homo sapiens
Source: Rat Genome Database disease ontology annotations
Evidence codes: ISO sequence orthology

Genes annotated directly (1):
- IL16 (interleukin 16): ISO PMID:14698845

Further genes annotated to more specific terms (89):
TNIK, AS3MT, SLC6A1, USP13, METTL14, PNP, ERCC4, ZNF267, MIR155, SLC39A14, TRA2A, GSR, SLC30A10, MFN2, GADD45B, CDKN1A, CCL3L3, SOD2, CCL20, NR4A2, TNF, RFX3, CCRL2, S100B, RUFY3,
CRP, EP300, GOLGA4, SSBP1, AKAP9, PRKN, ZNF331, TAF1D, IFNG, CXCL2, SLC31A1, USO1, TNFAIP6, IGF2BP2, PELI1, MAPT, ERCC3, KRT10, ATXN7, IL1B, CD83, INPP5A, CXCL3, TRAPPC10, SRP68,
ALAD, JUN, KCNJ2, RGS1, SLC39A8, ERCC1, HTT, PFKFB3, MT1A, UBE2E1, HSPA1B, IL1A, SOX18, ATP13A2, MTHFR, N4BP2L2, ZFAND6, CCL4, ID2, CD44, PIAS1, SKIL, PDE4B, CYP2D6, CTSB,
RNF20, MIR145, AQP9, TP53, PTX3, SNCA, SFPQ, NOS2, BNIP3, IER3, MINPP1, NLRP3, IL1RN, NDUFB8

Disease: Heavy Metal Poisoning, Nervous System
Conditions associated with damage or dysfunction of the nervous system caused by exposure to heavy metals, which may cause a variety of central, peripheral, or autonomic nervous system injuries.
Identifier: DOID:9001363
Synonyms: Poisoning, Heavy Metals, Nervous System
Parent terms: is a toxic encephalopathy
Child terms with annotated genes: Manganese Poisoning (16); Mercury Poisoning, Nervous System (3); Nervous System Lead Poisoning (3); Arsenic Poisoning (71)
